Organism: Escherichia coli K-12
Source: Gene Ontology annotations
Aspect: molecular function
Evidence codes: IDA direct assay

Complexes and other annotated entities (1):
- CcdB-poisoned gyrase complex: enables, IDA PMID:9367775

GO term: toxin activity
Interacting selectively with one or more biological molecules in another (target) organism, initiating pathogenesis (leading to an abnormal, generally detrimental state) in the target organism. The activity should refer to an evolved function of the active gene product, i.e. one that was selected for. Examples include the activity of botulinum toxin, and snake venom.
Identifier: GO:0090729
Synonyms: toxin receptor binding
Parent terms: is a molecular_function
